Organism: Saccharomyces cerevisiae S288C
Source: Alliance of Genome Resources disease annotations
Evidence codes: IEA electronic annotation

Associated genes (2):
- NMA2 (nicotinamide-nucleotide adenylyltransferase NMA2): implicated via orthology, IEA based on NMNAT1 (Hsa), Nmnat1 (Mmu)
- NMA1 (nicotinamide-nucleotide adenylyltransferase NMA1): implicated via orthology, IEA based on NMNAT1 (Hsa), Nmnat1 (Mmu)

Disease: Leber congenital amaurosis 9
A Leber congenital amaurosis that has material basis in mutation in the NMNAT1 gene on chromosome 1p36.
Identifier: DOID:0110005
Synonyms: amaurosis congenita of Leber, type 9; LCA9; Leber congenital amaurosis, type 9
Parent terms: is a autosomal recessive disease; is a Leber congenital amaurosis
